HP_ANGLE_CLOSURE_GLAUCOMA
Homo sapiens, MSigDB 2026.2.Hs, Human Phenotype Ontology

Angle closure glaucoma. A type of glaucomatous optic neuropathy in an eye that has evidence of angle closure (i.e. significant iridotrabecular contact). [https://orcid.org/0000-0002-0736-9199, https://orcid.org/0000-0003-0986-4123, PMID:11815354]

Exact source: HP:0012109

Members (8):
ATOH7, COL11A1, COL18A1, FZD4, LRP5, MFRP, NDP, TMEM98
